# alpha-Man-Ic

Organism: Drosophila melanogaster
Source: FlyEnrichr library KEGG 2019
Set type: genes taking part in a curated pathway

Genes (66):
alpha-Man-Ia, Calr, CG10694, CG10973, CG15800, CG1924, CG32847, CG40045, CG43089, CG5823, CG6766, CG7556, CG8141, CG8860, Cnx14D, crc, Csp, Cul6, Dad1, Der-1, Der-2, Droj2, Edem1, Edem2, ergic53,
ERp60, Gcn2, GCS2beta, Hsc70-1, Hsc70-2, Hsc70-3, Hsc70-4, Hsp68, Hsp70Ba, Hsp70Bb, Hsp70Bc, Ire1, l(1)G0320, l(2)efl, Npl4, P58IPK, Pdi, Pngl, Rad23, S1P, Sec13, Sec23, Sec24CD, Sec31, Sec61alpha,
Sec61beta, Sec61gamma, shv, sip3, sordd1, SsRbeta, STUB1, Tapdelta, TRAM, Trp1, Ubc7, Ubc87F, Ubqn, Ufd1, wfs1, Yod1
